MIR206 (Homo sapiens): relations recorded in curated interaction databases

MIR206 interacts with ADARB1 (BioGRID) [PMID 28431233]; AIMP1 (BioGRID) [PMID 28431233]; AQR (BioGRID) [PMID 28431233]; ATF1 (BioGRID) [PMID 28431233]; C1QBP (BioGRID) [PMID 28431233]; CELF1 (BioGRID) [PMID 28431233]; CPSF1 (BioGRID) [PMID 28431233]; CSTF1 (BioGRID) [PMID 28431233]; DARS1 (BioGRID) [PMID 28431233]; DDX1 (BioGRID) [PMID 28431233]; DDX21 (BioGRID) [PMID 28431233]; DDX3X (BioGRID) [PMID 28431233]; DHX36 (BioGRID) [PMID 28431233]; DHX37 (BioGRID) [PMID 28431233]; EIF2AK2 (BioGRID) [PMID 28431233]; EPRS1 (BioGRID) [PMID 28431233]; ERAL1 (BioGRID) [PMID 28431233]; FUS (BioGRID) [PMID 28431233]; G3BP2 (BioGRID) [PMID 28431233]; HNRNPA0 (BioGRID) [PMID 28431233]; HNRNPA1 (BioGRID) [PMID 28431233]; HNRNPA2B1 (BioGRID) [PMID 28431233]; HNRNPA3 (BioGRID) [PMID 28431233]; HNRNPF (BioGRID) [PMID 28431233]; HNRNPH1 (BioGRID) [PMID 28431233].
MIR206 interacts with HNRNPH2 (BioGRID) [PMID 28431233]; HNRNPH3 (BioGRID) [PMID 28431233]; HNRNPK (BioGRID) [PMID 28431233]; HNRNPL (BioGRID) [PMID 28431233]; HNRNPM (BioGRID) [PMID 28431233]; HNRNPR (BioGRID) [PMID 28431233]; IARS1 (BioGRID) [PMID 28431233]; IGF2BP1 (BioGRID) [PMID 28431233]; IGF2BP2 (BioGRID) [PMID 28431233]; IGF2BP3 (BioGRID) [PMID 28431233]; KARS1 (BioGRID) [PMID 28431233]; KNOP1 (BioGRID) [PMID 28431233]; LARP7 (BioGRID) [PMID 28431233]; LARS1 (BioGRID) [PMID 28431233]; LCORL (BioGRID) [PMID 28431233]; LIN28A (BioGRID) [PMID 28431233]; LIN28B (BioGRID) [PMID 28431233]; LRPPRC (BioGRID) [PMID 28431233]; MARS1 (BioGRID) [PMID 28431233]; MATR3 (BioGRID) [PMID 28431233]; NOL4L (BioGRID) [PMID 28431233]; NONO (BioGRID) [PMID 28431233]; NUDT21 (BioGRID) [PMID 28431233]; PDCD11 (BioGRID) [PMID 28431233]; PGAM5 (BioGRID) [PMID 28431233].
MIR206 interacts with PLOD1 (BioGRID) [PMID 28431233]; PRMT1 (BioGRID) [PMID 28431233]; PTBP1 (BioGRID) [PMID 28431233]; PTBP3 (BioGRID) [PMID 28431233]; PUM1 (BioGRID) [PMID 28431233]; QARS1 (BioGRID) [PMID 28431233]; RARS1 (BioGRID) [PMID 28431233]; RBFOX2 (BioGRID) [PMID 28431233]; RBM14 (BioGRID) [PMID 28431233]; RBM14-RBM4 (BioGRID) [PMID 28431233]; RBM4 (BioGRID) [PMID 28431233]; RTCB (BioGRID) [PMID 28431233]; SF3A3 (BioGRID) [PMID 28431233]; SF3B1 (BioGRID) [PMID 28431233]; SF3B2 (BioGRID) [PMID 28431233]; SF3B3 (BioGRID) [PMID 28431233]; SFPQ (BioGRID) [PMID 28431233]; SUGP2 (BioGRID) [PMID 28431233]; SYNCRIP (BioGRID) [PMID 28431233]; TAF15 (BioGRID) [PMID 28431233]; TRA2A (BioGRID) [PMID 28431233]; TRA2B (BioGRID) [PMID 28431233]; TRIM25 (BioGRID) [PMID 28431233]; U2SURP (BioGRID) [PMID 28431233]; UPF1 (BioGRID) [PMID 28431233].
MIR206 interacts with UTP20 (BioGRID) [PMID 28431233]; YBX1 (BioGRID) [PMID 28431233]; YBX3 (BioGRID) [PMID 28431233]; ZFR (BioGRID) [PMID 28431233]; ZNF346 (BioGRID) [PMID 28431233].